BFTC905 URINARY TRACT
Homo sapiens, Enrichr library Cancer Cell Line Encyclopedia

Set type: genes highly expressed in a cancer cell line relative to other lines
Resource: https://portals.broadinstitute.org/ccle/home

Genes (78):
ACE2, ACOXL, ACVR1C, AKIRIN1, AQP3, ATP6V1C2, C2CD4A, CA10, CAP1, CCL22, CDH8, CLTRN, CX3CL1, CXCL10, CXCL11, DNAJA2, DOCK6, DSG3, DUOX2, DUOXA2, ESX1, ETV3, FCGR3B, FMO9P, FOXJ3,
GJB6, GSDMC, H19, HAS3, HES2, HSD17B3, IFNL1, IL33R, IRF6, IRX4, JUNB, KRT6A, KRT6B, LINC00326, LOC100505792, LOC100505839, LOC100506502, LOC100507186, MFSD2A, MMP12, MSMB, MXD1, NDUFS5, NIPAL4, NR2E1,
OASL, PABPC4, PI3, PPIE, PRAC1, PTHLH, RAD23A, RLF, S100A9, SERPINB3, SLC14A1, SLC6A14, SNX31, SOX7, SPRR3, TCN1, TDRD5, TGM1, TNNT3, TP63, TPRG1, TRIT1, TYSND1, ZC3HAV1, ZMPSTE24,
ZNF440, ZNF691, ZNF750
